microRNA set: regulation of smooth muscle cell migration (GO:0014910)
Species: Homo sapiens
Database: miEAA, GO Annotations indirect mature

microRNAs (24):
hsa-let-7d-5p hsa-miR-1229-3p hsa-miR-127-5p hsa-miR-130b-5p hsa-miR-192-5p hsa-miR-193a-3p hsa-miR-193b-3p hsa-miR-19a-3p hsa-miR-19b-3p hsa-miR-203a-5p hsa-miR-215-5p hsa-miR-221-3p hsa-miR-23b-3p hsa-miR-29b-3p hsa-miR-335-5p hsa-miR-4753-3p hsa-miR-4768-5p hsa-miR-514a-3p hsa-miR-514b-3p hsa-miR-6809-3p hsa-miR-6817-3p hsa-miR-6833-3p hsa-miR-6873-3p hsa-miR-7110-3p
